Transcription factor: CHAMP1 (chromosome alignment maintaining phosphoprotein 1)
Species: Homo sapiens
Database: TransmiR v3, ChIP-seq

Level 1: binding at a predicted promoter (8):
- hsa-mir-7-3
- hsa-mir-1302-10
- hsa-mir-6724-1
- hsa-mir-3648-1
- hsa-mir-10401
- hsa-mir-4509-1
- hsa-mir-1302-3
- hsa-mir-12136

Level 2: binding at a promoter supported by high-throughput data (5):
hsa-mir-6859-3 hsa-mir-6874 hsa-mir-6816 hsa-mir-5582 hsa-mir-6125
